metencephalon rest of alar plate
Mus musculus, Alliance of Genome Resources curated wild-type expression

Identifier: EMAPA:18563
Parent terms: part of metencephalon alar plate
Child terms with annotated genes: metencephalon rest of alar plate mantle layer (33); metencephalon rest of alar plate marginal layer (17); metencephalon rest of alar plate ventricular layer (37)
Aspect: anatomical structure

Genes expressed here (9):
- Atp1b1 (ATPase, Na+/K+ transporting, beta 1 polypeptide): (TS23, RNA in situ) PMID:21267068
- Dennd6b (DENN domain containing 6B): (TS23, RNA in situ) PMID:21267068
- Dnajb5 (DnaJ heat shock protein family (Hsp40) member B5): (TS23, RNA in situ) PMID:21267068
- Epdr1 (ependymin related 1): (TS23, RNA in situ) PMID:21267068
- Gba2 (glucosidase beta 2): (TS23, RNA in situ) PMID:21267068
- Kbtbd4 (kelch repeat and BTB (POZ) domain containing 4): (TS23, RNA in situ) PMID:21267068
- Lpar2 (lysophosphatidic acid receptor 2): (TS23, RNA in situ) PMID:21267068
- Lypd1 (Ly6/Plaur domain containing 1): (TS23, RNA in situ) PMID:21267068
- Nyap1 (neuronal tyrosine-phosphorylated phosphoinositide 3-kinase adaptor 1): (TS23, RNA in situ) PMID:21267068

Further genes annotated to more specific terms (69):
Mcm3, Dlgap4, Tle1, Jam3, Atp8a2, Alcam, Rgma, Sv2b, Lrrtm1, Evx1, Dner, Neurog2, Tacc3, Spred3, Gnl3, Carmil3, Plpp3, Msmo1, Eps15, Tox3, Cntn2, Pdzrn4, Rbbp7, Ednrb, Acot1,
Tpbg, Nkx2-2, Insm1, Onecut1, Bmerb1, Ckap2, Atoh1, Sdr42e1, Slc16a1, Pax5, Sall1, Irx4, Kpna1, Lmx1a, Hsd3b9, Nell2, Wnt5b, Jmjd1c, Ints10, Hsd3b8, Rilpl1, Acadl, Mmp17, Add3, Gjd2,
Rad54l, Lig1, Hsd3b4, Syt1, Copb2, Mtap, Mir9-2hg, Dock7, Med25, Sil1, Vps37b, Myb, Dpyd, Kcnk1, Cdc20, Axin2, Ina, Klhl29, Bicd1
